Gene set: Leishmania infection
Species: Homo sapiens
Database: Harmonizome dataset Reactome Pathways 2024
Link: https://reactome.org/PathwayBrowser/#/R-HSA-9658195
Set type: pathway
Association: protein-pathway associations from curated pathways
Measurement: association by literature curation

Genes (165):
GNAI2, ENTPD1, CRK, LYN, NLRP3, CYBA, DOCK1, GNG8, ACTR2, CDC42, PRKAR2A, FYN, RELA, MAPK1, SRC, MYO10, CD247, IGLL5, CD3G, NCK1, NT5E, MYH9, PRKACG, HMOX1, ACTR3,
FCGR1A, IL10, ARPC2, FGR, PYCARD, ADCY9, PRKAR2B, NCKIPSD, FURIN, PLCG1, JUN, ENTPD5, CASP1, NOX1, PRKX, BRK1, FCGR3A, AHCYL1, HCK, VAV2, GGT5, GSDMD, GNG12, PRKACB, NOXO1,
PRKAR1A, IGH, GGT1, P2RX4, CYFIP1, BAIAP2, ACTG1, DVL2, GNAZ, WIPF2, ACTB, MAPK14, SUGT1, WASF1, FCGR2A, ELMO1, IGL, DVL1, GNGT1, P2RX7, ADCY3, C3AR1, MYH2, WIPF3, MYO1C,
GNAI3, MYO5A, PLK2, ITPR1, GNB2, WNT5A, GNB5, CD163, ADORA2B, CTSG, IL6, NFKB2, ELMO2, ARPC1A, ITPR3, ADCY4, ADAM17, PLCG2, SYK, WASF2, ITPR2, GNAS, MEFV, GNAI1, IL18,
TXN, GNG11, DVL3, WIPF1, CYFIP2, VAV3, DPEP2, GNG13, GNG7, GNG4, PRKACA, PRKAR1B, ARPC5, NCKAP1L, CALM1, CYSLTR1, ABI1, GNG2, NOXA1, ADCY8, TXNIP, ADCY2, ABI2, HSP90AB1, VAV1,
DPEP1, ARPC1B, IL1A, GNG5, WAS, CREB1, WASL, APP, MAPK3, GNB1, GNGT2, GNB4, ABL1, GRB2, MAPK8, FZD7, C3, GNG3, RAC1, RHBDF2, ADCY5, PTK2, GNAT3, NCKAP1, ADCY7,
ADCY1, YES1, MYO9B, NFKB1, PSTPIP1, ADCY6, CYSLTR2, BTK, ARPC3, ARPC4, WASF3, IL1B, GNB3, GNG10, LOC102723407
